Organism: Homo sapiens
Source: Harmonizome dataset PFOCR Pathway Figure Associations 2023
Set type: pathway

Genes (14):
ADM, CD83, CDA, FES, FOSB, GNLY, GSR, HLA-DRA, MCL1, PTMA, RALA, SCAP, TNF, TNFSF13B

Gene list: PMC1904449__F3
In silico modeling derived from Pathway Assist software analysis of differential gene expression in JRA neutrophils compared with healthy control subjects (Pathway Figure Optical Character Recognition, )
Study: PMC1904449
Link: https://pfocr.wikipathways.org/figures/PMC1904449__F3.html
